Gene set: TG(15:0/22:5(4Z,7Z,10Z,13Z,16Z)/22:5(7Z,10Z,13Z,16Z,19Z))
Species: Homo sapiens
Database: Harmonizome dataset HMDB Metabolites of Enzymes
Link: http://www.hmdb.ca/metabolites/HMDB43624
Set type: metabolite
Association: protein-metabolite associations by manual literature curation
Measurement: association by literature curation

Genes (34):
- PNPLA3 (patatin like domain 3, 1-acylglycerol-3-phosphate O-acyltransferase)
- DGAT1 (diacylglycerol O-acyltransferase 1)
- APOA1 (apolipoprotein A1)
- PNLIP (pancreatic lipase)
- LIPF (lipase F, gastric type)
- CEL (carboxyl ester lipase)
- P4HB (prolyl 4-hydroxylase subunit beta)
- CPT1A (carnitine palmitoyltransferase 1A)
- CETP (cholesteryl ester transfer protein)
- PNLIPRP1 (pancreatic lipase related protein 1)
- LIPE (lipase E, hormone sensitive type)
- DGAT2 (diacylglycerol O-acyltransferase 2)
- APOC3 (apolipoprotein C3)
- MTTP (microsomal triglyceride transfer protein)
- CD36 (CD36 molecule (CD36 blood group))
- LIPG (lipase G, endothelial type)
- APOA4 (apolipoprotein A4)
- CES1 (carboxylesterase 1)
- MOGAT3 (monoacylglycerol O-acyltransferase 3)
- PNLIPRP2 (pancreatic lipase related protein 2 (gene/pseudogene))
- APOB (apolipoprotein B)
- MGLL (monoglyceride lipase)
- APOE (apolipoprotein E)
- APOA5 (apolipoprotein A5)
- SLC27A1 (solute carrier family 27 member 1)
- MOGAT2 (monoacylglycerol O-acyltransferase 2)
- PLB1 (phospholipase B1)
- LIPC (lipase C, hepatic type)
- LIPA (lipase A, lysosomal acid type)
- CPT2 (carnitine palmitoyltransferase 2)
- MOGAT1 (monoacylglycerol O-acyltransferase 1)
- CPT1B (carnitine palmitoyltransferase 1B)
- LPL (lipoprotein lipase)
- PNPLA4 (patatin like domain 4, phospholipase and triacylglycerol lipase)
